Organism: Drosophila melanogaster
Source: Alliance of Genome Resources disease annotations
Evidence codes: IEA electronic annotation

Associated genes (4):
- CG3328 (uncharacterized protein): implicated via orthology, IEA based on MYRF (Hsa)
- Mp (Multiplexin): implicated via orthology, IEA based on COL18A1 (Hsa)
- mr (morula): marker via orthology, IEA based on ANAPC2 (Hsa)
- sax (saxophone): implicated via orthology, IEA based on ACVR1 (Hsa)

Disease: primary angle-closure glaucoma
An angle-closure glaucoma characterized by closure of the anterior chamber angle by an intrinsic defect such that aqueous outflow is blocked and the intraocular pressure becomes inappropriately elevated leading to optic nerve damage and visual field loss. Primary angle-closure glaucoma has symptom progressive peripheral vision loss, decreased vision, and pain, redness, and headache in acute cases. Primary angle closure glaucoma can be caused by anatomically narrow angle, defects in the trabecular meshwork, and iris abnormalities. Primary angle-closure glaucoma has a strong genetic component.
Identifier: DOID:1405
Synonyms: HEREDITARY GLAUCOMA, PRIMARY CLOSED-ANGLE; PCAG; primary closed-angle glaucoma
Parent terms: is a angle-closure glaucoma
